Disease: Congenital bile acid synthesis defect type 1
Species: Homo sapiens
Database: Orphanet rare diseases and associated genes
Description: Congenital bile acid synthesis defect type 1 (BAS defect type 1) is the most common anomaly of bile acid synthesis characterized by variable manifestations of progressive cholestatic liver disease, and fat malabsorption.
Identifier: ORPHA:79301
Parent terms: is a Congenital bile acid synthesis defect

Associated genes (1):
- HSD3B7 (hydroxy-delta-5-steroid dehydrogenase, 3 beta- and steroid delta-isomerase 7): disease-causing germline mutation(s), PMID:12679481
